MP:0000102 abnormal nasal bone morphology
Mus musculus, Enrichr library MGI Mammalian Phenotype 2017

Set type: genes associated with a phenotype

Genes (24):
Rpl38 Cdo1 Satb2 Crkl Six1 Col2a1 Ror2 Fgfr2 Pax6 Sall4 Rai1 Ehmt1 Fbln1 Mbd5 Dlx6 Sp3 Prdm16 Dnmt3b Pdgfra Runx2 Ddr2 Psip1 Col11a2 Tcof1
